GO term: cytoskeletal adaptor activity
Species: Danio rerio
Database: Gene Ontology annotations
Description: The binding activity of a protein that brings together a cytoskeletal protein (either a microtubule or actin filament, spindle pole body, or protein directly bound to them) and one or more other molecules, permitting them to function in a coordinated way.
Identifier: GO:0008093
Parent terms: is a protein-macromolecule adaptor activity
Child terms with annotated genes: cytoskeletal protein-membrane anchor activity (3)
Aspect: molecular function
Evidence codes: IBA biological aspect of ancestor; IEA electronic annotation

Genes annotated directly (2):
- bicd1a (BICD cargo adaptor 1a): enables, IEA; IBA
- cep57l1 (centrosomal protein 57, like 1): enables, IBA

Genes annotated directly: enables, IEA (5):
baiap2b bicd2b baiap2a bicd2a zgc:158689

Further genes annotated to more specific terms (3):
dctn2, hip1, hip1rb
